Organism: Homo sapiens
Source: miEAA, NPInter mature

microRNAs (1):
hsa-miR-216a-3p

microRNA set: AC027269.2
